# negative regulation of DNA methylation-dependent heterochromatin formation

Organism: Canis lupus familiaris
Source: Gene Ontology annotations
Aspect: biological process
Evidence codes: IEA electronic annotation

Any process that decreases the rate, frequency, or extent of DNA methylation-dependent heterochromatin formation.

Genes annotated directly (2):
- DNMT3L (DNA methyltransferase 3 like): involved in, IEA
- KMT2A (lysine methyltransferase 2A): involved in, IEA

Identifier: GO:0090310
Synonyms: negative regulation of DNA methylation-dependent heterochromatin assembly
Parent terms: is a negative regulation of heterochromatin formation
Regulates: negatively regulates DNA methylation-dependent constitutive heterochromatin formation
